Organism: Homo sapiens
Source: DGIdb

Targets (4):
- BAZ2B (bromodomain adjacent to zinc finger domain 2B): DTC
- EHMT2 (euchromatic histone lysine methyltransferase 2): DTC
- KDM4A (lysine demethylase 4A): DTC
- L3MBTL1 (L3MBTL histone methyl-lysine binding protein 1): DTC

Compound: 2-PICOLINIC ACID
